Organism: Drosophila melanogaster
Source: FlyBase phenotype annotations (phenotypic class, or the anatomical structure affected)

Genes whose perturbation gives this phenotype (1):
- hts (hu li tai shao): hts<1> PMID:15292454

Phenotype: polyfusome
A gelatinous mass assembled by the fusion of the adjacent fusomes formed at consecutive cyst cell divisions in Drosophila, resulting in a large branched structure.
Identifier: FBbt:00004863
Parent terms: is a fusome
